abdominal ventral sensillum campaniformium vc2
Drosophila melanogaster, FlyBase phenotype annotations (phenotypic class, or the anatomical structure affected)

Genes whose perturbation gives this phenotype (1):
- insc (inscuteable): insc<22> PMID:11171389
